Organism: Homo sapiens
Source: Probes & Drugs

Targets (7):
- ADORA2A (adenosine A2a receptor): biochemical pActivity 4.37
- ADORA2B (adenosine A2b receptor): biochemical pActivity 4.37
- ADORA3 (adenosine A3 receptor): antagonist; biochemical pActivity 4.2; cellular pActivity 4.22
- CYP1A1 (cytochrome P450 family 1 subfamily A member 1): biochemical pActivity 6.62
- CYP3A4 (cytochrome P450 family 3 subfamily A member 4): biochemical pActivity 5.5
- HPGD (15-hydroxyprostaglandin dehydrogenase): biochemical pActivity 4.55
- MAPK1 (mitogen-activated protein kinase 1): biochemical pActivity 5.7

Compound: VISNAGIN
